# MAF (MAF bZIP transcription factor)

Organism: Homo sapiens
Source: DoRothEA
Confidence scale: A (highest, curated) to E (lowest, predicted from motifs or co-expression)

Confidence C, positive mode of regulation (39):
CYTH1, PSTPIP1, IL4, SMAD3, FGD3, TBC1D14, DOCK10, STAB1, BRD4, RIPOR1, SH3KBP1, MAP3K12, ARL4C, LTBP3, SH3TC1, PDE4D, TMSB4X, OSBPL3, ARHGEF3, SPON2, ARHGAP25, NOL4L, ITGB7, LALBA, MAP3K14,
IL2RA, RGS10, MMP13, SFXN1, FRMD4B, FAM78A, SH3BP5, GRAMD4, FOXK1, CYTH4, TECR, IL4R, LEF1, GALM
